Organism: Sus scrofa
Source: Gene Ontology annotations
Aspect: biological process
Evidence codes: IEA electronic annotation

Genes annotated directly (1):
- MIXL1 (Mix paired-like homeobox): involved in, IEA

Further genes annotated to more specific terms (8):
- NOTCH1 (notch receptor 1)
- TMSB4X (thymosin beta 4 X-linked)
- DPF2 (double PHD fingers 2)
- HES1 (hes family bHLH transcription factor 1)
- PCID2 (PCI domain containing 2)
- NFE2L2 (NFE2 like bZIP transcription factor 2)
- HSPA9 (heat shock protein family A (Hsp70) member 9)
- TCF15 (transcription factor 15)

GO term: negative regulation of hematopoietic progenitor cell differentiation
Any process that stops, prevents or reduces the frequency, rate or extent of hematopoietic progenitor cell differentiation.
Identifier: GO:1901533
Synonyms: down regulation of haematopoietic progenitor cell differentiation; down regulation of haemopoietic progenitor cell differentiation; down regulation of hemopoietic progenitor cell differentiation; down-regulation of haematopoietic progenitor cell differentiation; down-regulation of haemopoietic progenitor cell differentiation; down-regulation of hemopoietic progenitor cell differentiation
Parent terms: is a negative regulation of cell differentiation; is a regulation of hematopoietic progenitor cell differentiation
Regulates: negatively regulates hematopoietic progenitor cell differentiation
Child terms with annotated genes: negative regulation of hematopoietic stem cell differentiation (4); negative regulation of myeloid progenitor cell differentiation (1); negative regulation of lymphoid progenitor cell differentiation (3)
